HP_PHIMOSIS
Homo sapiens, MSigDB 2026.2.Hs, Human Phenotype Ontology

Phimosis. The male foreskin cannot be fully retracted from the head of the penis. [https://orcid.org/0009-0006-4530-3154]

Exact source: HP:0001741

Members (15):
APC2, CENPT, CTCF, DKC1, EIF4A2, ERMARD, FERMT1, KDM6A, KDM6B, KMT2D, MARK2, NSD1, PQBP1, SIN3A, UBR5
